Organism: Homo sapiens
Source: miEAA, NPInter precursor

microRNAs (3):
- hsa-mir-320a
- hsa-mir-107
- hsa-mir-6838

microRNA set: TTL
